Buthus occitanus mardochei: curated Gene Ontology annotations
Source: UniProt-GOA
Evidence codes: EXP inferred from experiment

extracellular region (cellular component, GO:0005576)
- P59354 (Alpha-like toxin Bom4): located in, EXP PMID:10103091
